# aortic valve disease 3

Organism: Homo sapiens
Source: Rat Genome Database disease ontology annotations
Evidence codes: IAGP association of genotype and phenotype

A bicuspid aortic valve disease that is characterized by aortic stenosis and/or bicuspid aortic valve, associated in some patients with aneurysm of the aortic root and/or ascending aorta and that has material basis in heterozygous mutation in the ROBO4 gene on chromosome 11q24.

Genes annotated directly (1):
- ROBO4 (roundabout guidance receptor 4): IAGP from ClinVar; IAGP from OMIM; IAGP from ClinVar PMID:25741868; 1 more

Identifier: DOID:0080977
Synonyms: AOVD3; ROBO4-related condition
Parent terms: is a autosomal dominant disease; is a bicuspid aortic valve disease; is a congenital heart disease
